Organism: Mus musculus
Source: miEAA, miRWalk Pathways mature

microRNAs (19):
mmu-let-7b-5p, mmu-miR-122-5p, mmu-miR-136-5p, mmu-miR-145a-5p, mmu-miR-148a-3p, mmu-miR-148b-3p, mmu-miR-149-5p, mmu-miR-152-3p, mmu-miR-15a-5p, mmu-miR-1a-3p, mmu-miR-219a-5p, mmu-miR-24-3p, mmu-miR-30e-5p, mmu-miR-340-5p, mmu-miR-362-5p, mmu-miR-425-5p, mmu-miR-541-5p, mmu-miR-758-3p, mmu-miR-7b-5p

microRNA set: mmu04740 Olfactory transduction
